Organism: Bos taurus
Source: Gene Ontology annotations
Aspect: molecular function
Evidence codes: IDA direct assay

Genes annotated directly (1):
- RGR: enables, IDA PMID:7947717

Further genes annotated to more specific terms (5):
- OPN5 (opsin 5)
- RLBP1 (retinaldehyde binding protein 1)
- CYP2W1 (cytochrome P450 family 2 subfamily W member 1)
- RHO (rhodopsin)
- ABCA4 (ATP binding cassette subfamily A member 4)

GO term: retinal binding
Binding to retinal, one of the forms of vitamin A. Retinal plays an important role in the visual process in most vertebrates, combining with opsins to form visual pigments in the retina.
Identifier: GO:0016918
Synonyms: retinaldehyde binding
Parent terms: is a retinoid binding; is a vitamin binding
Child terms with annotated genes: 11-cis retinal binding (4); all-trans retinal binding (2)
